# cell projection part

Organism: Homo sapiens
Source: Harmonizome dataset GO Cellular Component Annotations 2015
Set type: cellular component

Any constituent part of a cell projection, a prolongation or process extending from a cell, e.g. a flagellum or axon. (Gene Ontology, GO_0044463)

Genes (775):
AAK1, ABCA4, ABCA7, ABI1, ABL2, ACTN1, ACTN2, ADA, ADAM17, ADCY10, ADCYAP1, ADD1, ADGRE2, ADGRL1, ADGRV1, ADORA1, ADRA2C, AGBL2, AGBL4, AHI1, AIF1, AIF1L, AK1, AK2, AKAP14,
AKAP3, AKAP4, AKAP9, AKT1, AKT2, ALS2, AMBRA1, AMFR, ANG, ANK1, ANK3, ANKS1B, ANTXR1, AP3D1, APBB1, APBB2, APC, APC2, APP, AQP1, ARC, ARF4, ARF6, ARFGEF2, ARHGAP32,
ARHGAP4, ARHGAP44, ARHGEF2, ARL13B, ARL6, ARRB2, ASIC2, ATF4, ATG14, ATG16L1, ATG5, ATG7, ATP1A2, ATP1A3, ATP6V0A4, ATP6V0D1, ATP7A, ATP8B1, AURKA, B4GALT1, B9D1, B9D2, BASP1, BBOF1, BBS1,
BBS2, BBS4, BBS5, BBS7, BBS9, BDNF, BIN1, BMX, BOC, BSN, C2CD3, C2CD5, CA4, CA9, CABP4, CABYR, CACNA1C, CAD, CALCA, CANX, CASK, CATSPER4, CATSPERD, CATSPERG, CC2D2A,
CCDC39, CCK, CCL2, CCSAP, CDC37, CDH1, CDH8, CDK5, CDK5R1, CDKL5, CEP126, CEP162, CEP164, CEP19, CEP20, CEP290, CEP41, CEP83, CEP89, CETN2, CFAP126, CFAP20, CFAP221, CFAP46, CFAP74,
CFL1, CHRM1, CHRM3, CIB1, CILK1, CIMAP1A, CIMAP3, CLASP2, CLTB, CLTRN, CNGA1, CNGA2, CNGA3, CNGA4, CNGB1, CNIH2, CNIH3, CNR1, CNTN2, CNTNAP1, CNTNAP2, COBL, COMT, CPLANE2, CRH,
CRHBP, CRIPT, CROCC, CRP, CRTAC1, CSPG4, CTNNB1, CTNND1, CTSH, CTTN, CTTNBP2, CUBN, CXADR, CXCR4, CYBRD1, CYLD, CYS1, DAB2IP, DAG1, DAGLA, DCC, DCTN2, DDN, DGKI, DHRS3,
DIAPH1, DICER1, DISC1, DIXDC1, DLC1, DLG1, DLG2, DLG3, DLG4, DLGAP1, DMD, DMTN, DNAAF1, DNAAF19, DNAH1, DNAH2, DNAH3, DNAH5, DNAH6, DNAH7, DNAH8, DNAH9, DNAI2, DNALI1, DNM2,
DNM3, DOCK7, DPEP1, DPP4, DPYSL2, DPYSL3, DRC1, DRD2, DRD4, DRD5, DSCAM, DTNBP1, DVL1, DYNC2H1, DYNC2I1, DYNC2I2, DYNC2LI1, DYNLL1, DYNLL2, DYNLRB1, DYNLRB2, DYNLT4, DZIP1, DZIP1L, EEA1,
EEF1A1, EFHC1, ELK1, EPB41L3, EPB41L5, EPHA2, EPHA4, EPS15, EPS8, EPS8L1, EPS8L2, ERC2, ERMN, EVC, EVC2, EXOC4, EXOC7, EXOC8, EZR, FAM161A, FAP, FARP1, FBF1, FBXO2, FERMT1,
FERMT2, FGD2, FGD5, FGF13, FGR, FKBP15, FKBP1A, FKBP4, FLACC1, FLNA, FMR1, FOLR1, FRMD7, FRMPD4, FSCB, FSTL3, FZD9, GABARAP, GABARAPL1, GABRG2, GAP43, GAPDHS, GDPD5, GHRH, GIPC1,
GLI1, GLI2, GLI3, GLIPR1L1, GLUL, GNA12, GNA13, GNAT1, GNAT2, GNAT3, GNB1, GNGT1, GOT1, GPER1, GPM6A, GPR161, GPRIN1, GRIA1, GRID2, GRID2IP, GRIK1, GRIK2, GRIK3, GRIK4, GRIK5,
GRIN1, GRIN2A, GRIN2B, GRK1, GRM3, GRM4, GRM5, GRM7, GSK3B, GSTM3, GUCA1A, GUCA1B, GUCA1C, GUCY2D, GUCY2F, HCN4, HHIP, HK1, HOMER1, HOMER2, HOMER3, HSP90AB1, HTR2A, IFIT5, IFT122,
IFT140, IFT172, IFT20, IFT22, IFT25, IFT27, IFT38, IFT43, IFT46, IFT52, IFT54, IFT56, IFT57, IFT70B, IFT74, IFT80, IFT81, IFT88, IGF2BP1, IGHMBP2, ILK, INPP5E, INPP5J, INPP5K, INVS,
IQGAP1, IRS1, ITGA2, ITGA3, ITGA5, ITGA8, ITGAV, ITGB1, ITGB3, ITLN1, ITPKA, JPH4, KANK1, KATNA1, KATNB1, KCNA1, KCNA2, KCNAB2, KCNB1, KCNC1, KCNC3, KCNC4, KCND2, KCNIP3, KCNJ11,
KCNJ2, KCNK1, KCNN2, KCNQ2, KCNQ3, KCTD10, KIAA0586, KIF17, KIF2A, KIF3A, KIF3B, KIF3C, KIF5B, KIF7, KIFAP3, KIRREL1, KIRREL3, KLC1, KLC2, KLC3, KLHL17, KNCN, KPTN, L1CAM, LAMA2,
LAMP5, LCP1, LDHA, LMTK1, LPAR1, LRP2, LRRC4, LRRK2, LRRTM1, LZTS1, MACF1, MACIR, MACO1, MAG, MAP1B, MAP1LC3B, MAP2, MAP2K1, MAP2K4, MAP3K12, MAPK1, MAPK8IP1, MAPK8IP2, MAPK8IP3, MAPRE1,
MAPT, MARK4, MBP, MCHR1, MGLL, MKS1, MME, MNS1, MOB2, MOB4, MSN, MTMR2, MUC20, MYH10, MYH14, MYL7, MYO10, MYO1C, MYO1D, MYO3A, MYO3B, MYO5A, MYO6, MYO9B, MYOC,
NAPEPLD, NCKAP1, NCMAP, NDEL1, NDRG2, NECTIN1, NEDD1, NEFL, NEK8, NEURL1, NF2, NFASC, NGEF, NGFR, NHERF1, NLGN1, NME1, NME7, NMU, NOS1, NOX1, NPC1L1, NPFF, NPHP1, NPHP4,
NR1D1, NRCAM, NRP1, NRSN1, NSF, NTRK2, ODAD1, ODAD2, ODAD3, ODF1, ODF2, ODF4, OFD1, OPHN1, OPN1SW, OPRD1, OPRM1, ORAI2, OTX2, OXT, P2RX2, P2RX3, P2RX4, P2RX6, P2RX7,
P2RY1, PACRG, PACSIN1, PACSIN2, PAFAH1B1, PAK1, PALM, PALMD, PARD3, PCDH9, PCM1, PCNT, PDE4A, PDE6A, PDE6B, PDE6G, PDE9A, PDPN, PDXP, PDZK1, PEX19, PFKM, PFN2, PGAM4, PGK2,
PHLPP2, PICK1, PIK3C3, PIK3R4, PIP5K1A, PIP5K1C, PKD1, PKD1L1, PKD2, PKD2L1, PKHD1, PLA2G4F, PLAUR, PLD2, PLEK, PLEK2, PLEKHA1, POC1A, POC1B, PODXL, PPP1CA, PPP1R9A, PPP1R9B, PQBP1, PREX1,
PRKACA, PRKACB, PRKACG, PRKAR1A, PRKAR1B, PRKAR2A, PRKAR2B, PRKCZ, PROM1, PROM2, PRPH, PRSS12, PSEN1, PSEN2, PTCH1, PTCHD3, PTEN, PTH1R, PTK2B, PTPN23, PTPRJ, PTPRN2, PTPRO, RAB25, RAB28,
RAB34, RAB35, RAB3A, RAB5A, RAB8A, RAC1, RAC3, RASGRF1, RASGRP2, RGS10, RGS11, RGS14, RGS7, RHO, RIGI, RIPOR2, ROBO1, ROBO2, ROM1, RP1, RP2, RPGR, RPGRIP1, RPGRIP1L, RPS3,
RSPH4A, RSPH9, RTN4R, RTTN, RUFY3, S100P, SCARB1, SCIMP, SCLT1, SCN1A, SCN1B, SCN2A, SCN8A, SCNN1A, SEPTIN11, SEPTIN12, SEPTIN2, SEPTIN4, SEPTIN5, SEPTIN6, SEPTIN7, SERPINF1, SETX, SEZ6, SGCE,
SH3YL1, SHANK1, SHANK2, SHANK3, SHISA9, SHTN1, SIGMAR1, SIPA1L1, SIRT2, SLC12A5, SLC17A3, SLC18A2, SLC1A2, SLC22A12, SLC22A5, SLC26A3, SLC26A4, SLC26A6, SLC27A4, SLC32A1, SLC34A1, SLC34A2, SLC34A3, SLC39A6, SLC3A1,
SLC46A1, SLC5A1, SLC5A6, SLC6A14, SLC6A18, SLC6A19, SLC7A9, SLC8A3, SLC9A3, SLC9A6, SMO, SNAP25, SNCA, SNCB, SNCG, SNTG1, SNX18, SOD1, SORCS3, SPAG16, SPAG6, SPATA13, SPATA7, SPEF1, SPEF2,
SPOCK1, SPRY2, SPRY4, SPTBN1, SPTBN4, SPTBN5, SRC, SRGAP2, SRI, SSNA1, SSTR3, SSX2IP, STMN2, STMN3, STMN4, STRN, STRN4, STX3, STX4, SUFU, SYNDIG1, SYNE2, SYNGAP1, SYNPO, SYP,
TACR3, TANC1, TAS2R4, TAS2R43, TAS2R46, TBC1D10C, TBC1D24, TBC1D30, TBC1D7, TCTN1, TCTN2, TCTN3, TESC, TH, THEM4, THY1, TIAM2, TIMP2, TIRAP, TLN1, TMEM17, TMEM216, TMEM231, TMEM237, TMEM67,
TMOD2, TNFRSF1B, TNK2, TOPORS, TOR1A, TPM1, TPM3, TPX2, TRPM6, TRPV1, TRPV2, TRPV4, TSC1, TSC2, TSHZ3, TSPEAR, TTBK2, TTC21B, TTC8, TTLL3, TTLL6, TTYH1, TUBB4A, TUBG1, TULP3,
TWF1, TWF2, TXNDC2, UCN, UCN3, UHMK1, ULK3, UMOD, UNC119B, UNC13B, USH2A, USP9X, UTRN, VAMP2, VASP, VIL1, VTI1A, WDPCP, WDR19, WDR35, WHRN, WLS, WWC1, ZFYVE27, ZPR1

Link: http://amigo.geneontology.org/amigo/term/GO:0044463
